WP_PGK1_PKM2_KHKC_KHKA_ACTING_AS_PROTEIN_KINASES
Homo sapiens, MSigDB 2026.2.Hs, WikiPathways

PGK1 PKM2 KHKC KHKA acting as protein kinases

Exact source: WP5433

Members (15):
AKT1S1 BECN1 BUB3 H2AX H3-3A H3-3B KHK MYL2 PAK2 PDK1 PGK1 PKM PRPS1 SNAP23 STAT3
